familial cold autoinflammatory syndrome 4
Xenopus tropicalis, Alliance of Genome Resources disease annotations

A familial cold autoinflammatory syndrome that is characterized by episodic high fevers, urticaria-like rash, and arthralgias starting at 2-3 months of age and often induced by cold-exposure that has material basis in autosomal dominant inheritance of heterozygous mutation in the NLRC4 gene on chromosome 2p22.

Identifier: DOID:0090065
Synonyms: FCAS4
Parent terms: is a autosomal dominant disease; is a familial cold autoinflammatory syndrome
Evidence codes: IEA electronic annotation

Associated genes (1):
- nlrc4 (NLR family, CARD domain containing 4): implicated via orthology, IEA based on NLRC4 (Hsa), Nlrc4 (Mmu)
